Organism: Homo sapiens
Source: Enrichr library Rummagene signatures
Set type: gene sets mined from supplementary tables of open-access papers
Resource: https://rummagene.com/

Labelled down (992):
A1BG, AAMDC, AASDH, ABHD1, ABHD17A, ABRAXAS1, ACAP1, ACBD3, ACP4, ACRBP, ADNP, AFMID, AGBL5, AIFM3, AIP, AKAP17A, AKAP17BP, AKAP8L, AKR1C1, AKR1C2, AKR1C3, AKR1C4, AKT1S1, AKT3, ALG5,
ANAPC10, ANGPTL4, ANGPTL6, ANKRD34A, ANKRD45, ANO8, AP4S1, APOA2, AQP6, ARHGAP33, ARL10, ARL14EP, ARL8A, ARMCX2, ARPC5L, ASB12, ATCAY, ATG10, ATG4D, ATOX1, ATP5F1E, ATP5F1EP2, ATP5IF1, ATP5ME, ATP5MF,
ATP5MG, ATP5MGL, ATP5MJ, ATP5MK, ATP5PO, ATP6V1F, ATPSCKMT, B3GNT9, BAIAP2L2, BANF1, BAZ2B, BCL6, BCS1L, BHLHE22, BLVRB, BOLA2, BOLA2B, BRDT, BRI3, BRSK1, BTG1, C1D, C1QL1, C1QL4, C1QTNF5,
CA11, CABP7, CAMK2N2, CAMLG, CAMTA1, CAPN13, CAPNS1, CARMIL1, CATIP, CATSPERZ, CBX4, CBX7, CCDC157, CCDC175, CCDC178, CCDC59, CCER2, CCK, CCNB1IP1, CD37, CD70, CD74, CD79A, CDA, CDC26,
CDC34, CDH22, CDIN1, CDK19, CDNF, CEBPB, CECR2, CELA3A, CELA3B, CENATAC, CENPA, CENPW, CFAP53, CFAP68, CFDP1, CFP, CGB1, CGB2, CGB3, CGB5, CGB7, CGB8, CHCHD10, CHCHD7, CHRNB1,
CHRNB2, CHST11, CHST7, CHURC1, CHURC1-FNTB, CIAO2A, CIAO2B, CISD1, CITED1, CKLF, CKM, CKS2, CLDN11, CLDND2, CLEC11A, CLEC18A, CLEC18B, CLEC18C, CLK1, CMC2, CNBD2, CNFN, COA5, COA6, COA8,
COMMD6, COPRS, COPS5, COPS9, COQ3, COX14, COX16, COX17, COX4I1, COX4I2, COX5A, COX5B, COX6A1, COX6B1, COX7B, COX7B2, COX7C, COX8A, CPEB3, CPXM1, CRIPT, CRLF1, CSNK2B, CT47A1, CT47A10,
CT47A11, CT47A12, CT47A2, CT47A3, CT47A4, CT47A5, CT47A6, CT47A7, CT47A8, CT47A9, CT47B1, CT47C1, CTAG1A, CTAG1B, CTRB1, CTRB2, CTU1, CUL2, CUTA, CXCL14, CYP20A1, CYP27B1, CYP2D6, CYP2D7, CYP2J2,
DACT3, DBP, DCAF12L1, DCAF12L2, DCAF4, DCAF4L1, DCAF4L2, DDIT3, DERL3, DGUOK, DIO3, DKKL1, DMAC1, DMKN, DNAJB2, DNAJC24, DNAL1, DNLZ, DPCD, DPM3, DPPA2, DPPA5, DUT, DYNLL1, DYNLT1,
EBPL, ECI1, EEF1AKMT1, EEF1E1, EIF1, EIF3F, EIF3K, EIF5A, EIF5AL1, ELF2, ELOB, ELOC, ELOF1, EMC9, EMP3, ENY2, EPHX1, ERBB2, ERCC8, ERFL, ERH, ERN2, ESX1, ETV2, EVX2,
EXOC3L2, EXOSC1, F8A1, F8A2, F8A3, FABP5, FABP5P3, FAM110D, FAM43A, FAM78B, FAM89B, FANCB, FAU, FBXO27, FCGRT, FGF18, FGF2, FGGY, FIS1, FKBP2, FMC1, FMC1-LUC7L2, FMR1, FNTB, FOXA3,
FOXC2, FOXO3, FOXP3, FSD1, FSD2, FTH1P19, FTHL17, FUNDC2, FXYD4, GABRP, GADD45GIP1, GAL3ST1, GATA5, GDF1, GDF11, GDF9, GEMIN8, GFI1, GFY, GGN, GGT1, GGT2P, GGT3P, GGT5, GGTLC1,
GGTLC2, GGTLC3, GIP, GLB1L, GLRX2, GMPR2, GNG5, GNG5B, GOSR1, GPATCH11, GPHA2, GPR50, GPRIN1, GRIK5, GRK4, GSC, GSK3A, GSTM3, GTF2A2, GTF2B, GTF2F2, GTF2H5, GTF2IRD2, GTF2IRD2B, GZMM,
H1-10, H2AB1, H2AB2, H2AB3, H2AC12, H2AC20, H2AC4, H2AC7, H2AC8, H2AZ1, H2AZ2, H2BC13, H2BC18, H2BC5, H3-3A, H3-5, H3C13, H3C14, H3C15, H4C1, H4C11, H4C12, H4C13, H4C14, H4C15,
H4C16, H4C2, H4C3, H4C4, H4C5, H4C6, H4C8, H4C9, HDGFL1, HDGFL2, HIGD2A, HIGD2B, HIPK3, HMX3, HNRNPAB, HOXB13, HOXB2, HOXB8, HOXC9, HPCA, HPF1, HSD17B6, HSPB6, HSPE1, HYLS1,
ICA1L, IER3, IFT80, IGF2, IGFBP7, IL17C, IL17D, IMMP1L, INKA1, INO80B, IQCK, IRAG2, IRF2BP1, IRF2BPL, IRX5, ITPA, JKAMP, JUND, KANSL1L, KANTR, KAT8, KCNA7, KCNB1, KCNF1, KCNG1,
KCNG2, KCNN1, KDM1B, KHDC1, KHDC1L, KIF4A, KIF4B, KIF9, KIN, KLHL3, KLK1, KLK10, KLK11, KLK12, KLK15, KLK4, KLK8, KLK9, KPNA4, KRT10, KRTAP10-1, KRTAP10-10, KRTAP10-11, KRTAP10-12, KRTAP10-2,
KRTAP10-3, KRTAP10-4, KRTAP10-5, KRTAP10-6, KRTAP10-8, KRTAP10-9, KRTCAP2, KTI12, LAGE3, LAMP1, LAMTOR2, LAMTOR3, LARP6, LDAF1, LENG1, LGALS1, LGALS4, LGALS7, LGALS7B, LHB, LIAS, LILRA1, LILRA2, LILRA3, LILRA4,
LILRA6, LILRB1, LILRB2, LILRB5, LIM2, LLPH, LOXL3, LRP12, LRRC4B, LSM3, LSM5, LSM6, LSM7, LSM8, LYPD4, LYSET, LYSMD1, LYST, MAD2L2, MAGOHB, MAMSTR, MAP1LC3B, MAP1LC3B2, MAP3K13, MAP4K1,
MAZ, MBD2, MCHR1, MCMDC2, MDP1, MECOM, MED11, MED19, MED26, MED31, MED7, MEX3C, MFRP, MGST1, MGST2, MICOS13, MIEN1, MISFA, MISP3, MIXL1, MLEC, MN1, MORN2, MOV10L1, MRLN,
MRPL13, MRPL16, MRPL17, MRPL32, MRPL33, MRPL36, MRPL40, MRPL41, MRPL52, MRPL53, MRPL54, MRPL55, MRPS18C, MRPS21, MRPS24, MRPS28, MSX1, MT1X, MT2A, MTCP1, MTFR1, MTLN, MTX1, MYL6B, MYOCOS,
MYPOP, MZT2A, MZT2B, NAA11, NAA38, NALF2, NDN, NDUFA1, NDUFA11, NDUFA12, NDUFA13, NDUFA2, NDUFA3, NDUFAF2, NDUFAF8, NDUFB1, NDUFB3, NDUFB4, NDUFB6, NDUFB8, NDUFC1, NDUFS4, NDUFS5, NDUFS8, NGDN,
NHP2, NIFK, NKX6-1, NLK, NMB, NME7, NOP10, NOP16, NOP53, NOPCHAP1, NPAT, NPB, NRTN, NSA2, NSUN6, NT5M, NTN5, NUDT1, NUDT16L1, NUDT5, NUDT6, NXNL1, NXPH4, OAZ3, ODAD3,
OLIG1, OOEP, OR7C1, OR7C2, ORMDL1, ORMDL2, ORMDL3, OST4, PAFAH1B1, PAFAH1B3, PAPOLA, PAQR5, PARP2, PCGF1, PCP2, PCSK1N, PDCD6, PDXP, PEA15, PET100, PEX11G, PFDN5, PFN1, PGAM1, PGAM4,
PGLYRP2, PGP, PGRMC2, PHF5A, PHKG1, PHOX2B, PHPT1, PIERCE2, PIGF, PIGH, PIGP, PIK3C3, PILRB, PIN4, PLA2G4C, PLAUR, PMEPA1, PNRC1, POFUT2, POLE4, POLR1D, POLR1H, POLR2C, POLR2F, POLR2H,
POLR2I, POLR2J, POLR2J2, POLR2J3, POLR2K, POLR2L, POP5, PPDPF, PPIG, PPIL3, PPM1N, PPP1CC, PPP1R14B, PPP1R42, PPP2R3B, PPP2R5D, PPP3CA, PPP3R1, PPTC7, PPY, PRAM1, PROSER3, PRPF19, PRPH, PRR36,
PRRG2, PRRG3, PRTN3, PSMB3, PSMB4, PSMB6, PTGDR2, PTH2, PTRH2, PTRHD1, PTS, PUS3, PXMP4, QTGAL, R3HCC1L, R3HDML, RAB22A, RAB40A, RAB40AL, RAB40B, RAB4B, RAB5IF, RABIF, RAD51C, RANBP2,
RAPH1, RARS2, RASIP1, RASSF3, RBIS, RBMS2, RBMX2, RBPMS, RBX1, REC8, REP15, REPS2, REX1BD, RFESD, RFX1, RGS10, RHOQ, RING1, RIT1, RMND5B, RNF145, RNF152, RNF181, RNF5, ROMO1,
RORA, RP9, RPA2, RPA3, RPAIN, RPL10L, RPL13A, RPL18, RPL18A, RPL19, RPL21, RPL23, RPL23A, RPL26, RPL26L1, RPL27, RPL28, RPL30, RPL31, RPL34, RPL35A, RPL36, RPL36A, RPL36AL, RPL37,
RPL37A, RPL37AP8, RPL38, RPL39, RPL39L, RPL5, RPL7, RPL8, RPL9, RPLP2, RPP21, RPP40, RPS10, RPS11, RPS12, RPS13, RPS15, RPS15A, RPS16, RPS17, RPS18, RPS19, RPS2, RPS20, RPS21,
RPS23, RPS24, RPS25, RPS26, RPS26P11, RPS27, RPS27A, RPS27L, RPS28, RPS29, RPS7, RPS8, RRAGC, RRAS, RSPH9, RTN2, S100A10, SAA1, SAA2, SAP25, SARAF, SARNP, SARS1, SAT1, SAT2,
SCUBE1, SDAD1, SEC61B, SEC61G, SELENOM, SEM1, SERF1A, SERF1B, SETD6, SF3A2, SF3B5, SF3B6, SFRP1, SFT2D1, SGPP1, SH3BGRL3, SHC2, SHISA7, SKA2, SKOR2, SLA2, SLC17A7, SLC1A6, SLC25A53, SLC27A5,
SLC2A4, SLC35B1, SLU7, SMDT1, SMG9, SMIM11, SMIM13, SMIM15, SMIM19, SMIM26, SMIM45, SMYD2, SNAPIN, SNRNP25, SNRNP70, SNRPD1, SNRPD2, SNRPE, SNRPF, SNRPG, SNRPGP15, SNURF, SNX32, SOAT2, SOD1,
SON, SOWAHD, SOX18, SOX2, SPACA6, SPAG4, SPINK1, SPPL3, SPRY2, SPTSSA, SREK1IP1, SRP19, SRP9, SRRD, SSB, SSC5D, SSH2, STKLD1, STX5, SUB1, SURF2, SWI5, SYCE2, SYCN, SYN2,
SYNJ1, SYP, SYPL1, SYT5, TAF10, TAF5, TATDN1, TBCA, TCL1B, TEN1, TENT4B, TERF2IP, TESC, TEX28, TEX30, TFAP2C, TGFBR3L, TGS1, THAP11, THBS1, TIAL1, TIMM10, TIMM8A, TIMM8B, TLE4,
TLK1, TM2D3, TM4SF5, TMA7, TMA7B, TMBIM4, TMEM101, TMEM107, TMEM11, TMEM126A, TMEM138, TMEM140, TMEM147, TMEM160, TMEM167B, TMEM186, TMEM200C, TMEM216, TMEM238, TMEM256, TMEM258, TMEM35B, TMEM44, TMEM54, TMEM60,
TMEM74B, TNFRSF1B, TOMM5, TOMM7, TPGS1, TRAPPC2, TRAPPC6B, TRIM50, TRIM7, TRIR, TRMT6, TSACC, TSC22D3, TSLIG1, TSPO, TSR3, TSTD1, TTC16, TTC9B, TTC9C, TTF1, TTLL1, TUBA3C, TUBA3D, TXNDC17,
TXNL4A, TXNL4B, TYMP, TYROBP, TZMP1, U2AF1L4, UBE2B, UBE2E1, UBE2S, UBE2T, UBE2V2, UBL5, UBP1, UBXN8, UFC1, UQCC2, UQCC5, UQCR10, UQCRH, UQCRHL, UQCRQ, USP12, UTP3, UXT, VCPIP1,
VPREB3, WASHC3, WDR38, WDR45, WDR86, WFDC2, WHR1, WTAP, YBX2, YPEL5, ZBTB10, ZC3H12D, ZC3H8, ZCRB1, ZGLP1, ZIC5, ZMAT5, ZMYND19, ZNF143, ZNF268, ZNF484, ZNF486, ZNF506, ZNF593, ZNF593OS,
ZNF597, ZNF628, ZNF653, ZNF679, ZNF722, ZNF735, ZNF830, ZNG1A, ZNG1B, ZNG1C, ZNG1E, ZNG1F, ZNHIT1, ZNRD2, ZRSR2, ZRSR2P1, ZSCAN18

Gene set: PMC9246109-pbio.3001682.s004.xlsx-deseq TypeRvsTypeIII dn-Ensembl Gene ID
Study: PMC9246109
